Organism: Homo sapiens
Source: ChEA3 tissue library, osteoblast
Content: genes co-expressed with the factor in samples of this tissue

Co-expressed genes (300):
SERPINB7, TRNP1, DENND10P1, VAT1L, NOG, IQCJ-SCHIP1, MT1X, UCN2, RPSAP17, CLEC14A, AC009065.1, CCND3, HOXD10, RP11-483K5.2, HSPA9P1, HS3ST3A1, DMRT2, SLC35F3, TLNRD1, EIF4A1P4, CSNK1G2, RP11-627K11.1, HMGA1P1, MT1M, TRHDE,
RP11-8J23.1, MBLAC1, HBZP1, GOT2P2, RP3-337H4.6, PPP1R2C, PSG5, FAM167A, DLL4, RP11-77K12.1, PSG8, CCDC85A, SNRPGP2, TOR4A, HOXD11, TMEM252, LYL1, REXO1, NOP56P1, REN, MT1B, WNK4, KRT8P18, MRPS36P1, GATA2,
RP11-302M6.4, RP11-234B24.6, CPXCR1, HMGB1P42, KB-1683C8.1, SPHKAP, TRAT1, FRMD3, RP11-159J3.1, SSTR1, RPSAP53, RP11-333A23.2, MAMSTR, MTCO1P2, HSPA2, MMP1, TSPAN14, RPL12P26, RP11-424C20.2, LCE2A, KRT85, PSPC1P2, LRRC38, DOCK2, ADRA1D,
OGFR, CTD-2410N18.5, GAL, LGMNP1, RNASEK-C17orf49, EIF4EP3, IER5, ABHD17AP9, CBX1P4, CTD-2533G20.1, HNRNPA1P2, HNRNPCL4, LCE2B, OR10G5P, PRR13P4, RP11-170N16.1, RP11-434D2.11, RP11-583F24.6, RP11-598O12.1, RP5-984P4.1, RPL12P48, RPL21P47, RPL30P10, RPL35AP15, SAPCD2P2,
TMEM161BP1, ZNF92P2, AVP, CASP3P1, MIMS3P, LINC00265-3P, NDUFB11P1, RP1-232L24.2, RPS26P56, TRBV11-3, AC019097.7, ID1, C2orf69P2, CHCHD3P2, HSPD1P15, KB-1090H4.2, KRT19P1, RP11-64K7.1, RP11-107F6.4, SINHCAFP3, RPL26P3, RP11-83M16.3, AD000091.3, FAM110A, CNN2P4,
KIFC3, RP11-134F2.7, RP11-618P17.4, SIPA1L3, HSP90AA6P, RP11-805F19.4, SCAF1, DYNLL1P6, RP11-262M14.2, IVL, TAGLN3, RP4-792G4.3, LA16C-3G11.7, RP11-451F20.1, RP11-1223D19.2, CYCSP39, PROB1, CACTIN, LMF2, SNRPEP2, HOXD9, KYNUP1, TAGLN2P1, EEF1A1P14, TMEM204,
CAMK1G, MEMO1P3, RP11-18B16.1, RPSAP63, HNRNPKP2, GAPDHP21, CH17-12M21.1, TFAP2A, WTAPP1, TGFA, MYD88, RSPO4, SST, TBX2, RP11-815N9.2, KMT5AP1, CTD-2583A14.9, RAD51L3-RFFL, EEF1A1P4, RPS26P43, TMA16P1, POTEJ, RP11-195F19.29, SLC25A5P1, SPRY4,
TUBBP1, RP11-345J13.1, ATP5F1EP2, RP11-46D6.4, GOT2P3, RP11-325O24.5, RPL23AP97, RP11-169K16.8, VGF, RP11-175E9.2, PLCXD1, HELZ2, TPM3P8, GALNT6, PHF5AP1, CD99, MT2A, RP11-889L3.4, PARP4P2, EPN1, CGA, CFAP95, RP11-466J24.1, PARP1P1, PSG11,
RPS6KA4, PSG10P, HIC1, HOMER3, RANBP3, PTGIR, RP11-831H9.11, DEF6, LDHAP3, UBE2SP1, RPL5P8, PTBP1P, PSG7, PSG6, RHOT2, OR1A2, AC096579.13, YBX1P6, RCC2P5, CRISP3, MTND1P35, RP11-133K1.1, SCARF2, EEF1A1P1, ADCK5,
SLX1B, ACTBP9, HNRNPA1P26, ACTBP2, STK24P1, OR1L3, CLDN4, RP11-461G12.2, PFN1, RPS15P5, AL021546.6, PRKAR2B, CAPN15, RPS3AP39, ISL1, GNB2, RASD2, POTEE, ATP5PDP1, TERT, ANKRD19P, TMUB1, ZNF710, CNN2P1, NRBF2P1,
TELO2, RP13-88F20.1, RP11-101E3.5, SMARCD2, RP11-146N23.1, E2F4, CTC-360G5.8, GK, CTB-50L17.10, TSC22D4, IL17RA, HS3ST4, GPR4, TNF, EPOR, RPS16P8, PSG4, HMGA2, SOX13, MT1H, TMEM238, HBD, AC016739.2, SACK1G, RPL36A-HNRNPH2,
PSMC1P2, ARHGEF1, CDH20, HMGB1P47, RPL39P5, HNRNPA1P69, CUL1P1, FABP4, RP11-457D20.1, RPS7P8, SUCLA2P1, PDAP1, GIPC1, DNAJA1P2, AC002069.5, NKX2-8, RP11-317N8.4, TOX2, MALL, PPP5C, STMN2, NPM1P22, LYPLA2, CST5, GAPDHP31

Transcription factor: ZNF804A (zinc finger protein 804A)
